Transcription factor: FOXL2 (forkhead box L2)
Species: Homo sapiens
Database: ChEA3 tissue library, lung
Content: genes co-expressed with the factor in samples of this tissue

Co-expressed genes (300):
GATA4 DHX37 GBX2 MYBBP1A VAX2 LRPPRC HJURP ADRA2C CTPS1 NOP2 HAPLN2 PITX3 CTD-2139B15.1 AURKB ISL2 DDX12P UFSP1 PUS7 OR10AE3P RP11-474G23.1 WDR4 PSMD1 AC006486.9 CALR3 IGF2BP3
DDX31 RP11-49P4.7 CT62 RBM19 CDCA3 AC005307.3 DAP3 AJM1 DNAJC11 UNCX DDX27 AC145212.1 SLC45A1 C19orf81 RTEL1 CCDC137 H2AC3P CTB-60B18.22 KIF4B EXOSC3 PTCD3 RCC1 SACK1D H2BC13 PPAN
TROAP OR8B9P RAD51AP1 PUS1 RPS6KB2 CTB-14A14.2 GPHN RBM15 GAPDH RP11-109L13.5 WDR70 RFC5 TBX20 TFAP2A PMS2 CDCA2 KCNK15 MELK MAP3K14 ZNRF2P3 TWNK UBE2S B4GALNT1 RP11-475E11.9 AC006538.4
UTP14A FAM43B AF131216.1 HOXD11 DAMA-236L13.20 USP39 RRM2 CDC6 VSIG8 MECR CHTF18 ANKRD63 ACAD9 H2AC11 H3C8 WT1 RP11-96L14.8 ELAC2 ATXN7L2 TAF13 HSP90B1 EMG1 MMP17 RP5-862P8.3 RP11-22B23.1
PDCD11 CLTA ALG8 SART3 DBF4B CKS1B TRIM37 PDSS1 ABCC11 SHC1 KLF2P3 CHCHD3 H2AC10P RP11-977G19.10 RRP9 GARIN5A IGHMBP2 KHDC4 BOLA2P1 AL121578.7 NMT1 TRAIP AC018712.2 TCHH POLR1A
VCP WRAP53 LDHB RNF216 TGIF1 TIGAR MAGOHB CIP2A ANAPC7 MCM10 FBF1 LARS2 RNGTT H2BC7 NUP43 NPM3 ZNF786 UBE2T BUB1 RAD54L NUP88 RRP7BP DDN RMND1 HOXA11
SEMA3C C1QBP SLC25A13 PAX3 PRKDC MCIDAS SYCP2L FBXL21P SMG5 ADGRF3 AC004987.10 MRM1 RPTOR PMS2P4 MRPS30 FANCG CLPB TEKT4P2 DNAAF19 CCDC142 HNRNPAB ID3 NCAPG2 PKMYT1 ERCC6L
NDOR1 MNAT1 EIF5A REXO4 HCG4P5 SNRPA NUP35 UBE2C CDK8 MYO19 PPP6R3 GFM1 LNP1 BRME1 HROB KCTD13 ABCB8 FANCA CCT4 ZC3HC1 TRPC4AP CDCA8 MSH2 SNAP25 AURKA
H2BC4 H2BC15 NUAK2 DIAPH3 PPAT NKX2-5 CRH RPS21 ST7L GRAMD1B CLNS1A KREMEN2 FBXO47 PFDN6 POLR1E PEX14 FAHD2A IQGAP3 AC141586.5 RIPPLY2 RP11-77K12.1 RP1-169K13.3 NOL10 PHF23 TFB2M
BCL2L12 THUMPD2 CSTF3 REEP4 H4C16 RP11-1021N1.1 RAD18 CCR10 C5orf34 ARHGEF39 SLC4A7 HNRNPA2B1 TEAD4 SRBD1 TFPI2 POLQ TRMT11 INO80B PMS2P1 SLC5A6 RP11-53M11.5 INCENP NOP58 ENO3 IFT80
RFC3 DDX46 SUV39H2 RAD54B EXOC6B NOM1 PARPBP TEDC1 USP5 QSOX2 FIGNL2 GJB7 L3HYPDH METTL1 KIFC1 RINT1 GRHPR GTPBP4 PTDSS2 MARS1 RBM39 RP11-262H14.5 WDR3 TICRR IGF2BP1
PYGL ZFP64 H4C3 SRSF2 KPNA2 MRPS27 PHF20 EZH2 TMEM217 UBE3C DBF4 ADCK5 CLUH ORC1 WDR35 TFAP2C NCAPH TMEM79 ZNF282 RNF121 WDR62 ZNF280C POLR2D PHOSPHO2 FLAD1
